Phenotype: karyosome
Species: Drosophila melanogaster
Database: FlyBase phenotype annotations (phenotypic class, or the anatomical structure affected)
Description: The condensed chromosomes of an oocyte.
Identifier: FBbt:00004889
Parent terms: is a cell component; part of oocyte nucleus

Genes whose perturbation gives this phenotype (42):
- aub (aubergine): aub<unspecified> PMID:9732269
- ball (ballchen): ball<Z3-0437> PMID:16230526
- bob: bob<38-2> (germline clone) PMID:12930750
- Btk (Bruton tyrosine kinase): Btk<k00206> (germline clone) PMID:15979065
- chic (chickadee): chic<01320> PMID:15979065; chic<11> PMID:15979065
- cup (cup): cup<1> PMID:9118812
- CycG (Cyclin G): CycG<HR7> PMID:22976300
- dap (dacapo): dap<4> (germline clone) PMID:12588841
- del (deadlock): del<unspecified> PMID:9732269
- Dnaaf5 (Dynein axonemal assembly factor 5): Dnaaf5<212> (germline clone) PMID:12930750; Dnaaf5<63-500> (germline clone) PMID:12930750; Dnaaf5<150> (germline clone) PMID:12930750
- Doa (Darkener of apricot): Doa<12-44> (germline clone) PMID:12930750
- enc (encore): enc<R17> PMID:11044391; enc<A309.1M3> PMID:11044391; enc<UU3> PMID:11044391; 1 more
- GatA (Glutamyl-tRNA amidotransferase, subunit A): GatA<50> (germline clone) PMID:12930750; GatA<112> (germline clone) PMID:12930750
- hfp (half pint): hfp<9> PMID:11879639
- kel (kelch): kel<DE1> PMID:15979065
- mael (maelstrom): mael<M391> PMID:12538514
- mei-38 (meiotic 38): mei-38<1> PMID:18757915
- mei-P22 (meiotic P22): mei-P22<unspecified> (oogenesis) PMID:38865189
- mtrm (matrimony): mtrm<126> PMID:18052611
- mus301 (mutagen-sensitive 301): mus301<094> PMID:9362456; mus301<unspecified> PMID:9732269
- Nup62 (Nucleoporin 62kD): Nup62<Δ33> PMID:26341556; Nup62<Δ195> PMID:26341556; Nup62<Δ95> PMID:26341556
- okr (okra): okr<unspecified> PMID:9732269
- par-1 (par-1): par-1<W3> (germline clone) PMID:11245586
- pds5 (precocious dissociation of sisters 5): pds5<2> (germline clone) PMID:17507684
- ranshi (ranshi): ranshi<e00091> PMID:20045686
- SMC5 (Structural maintenance of chromosomes 5): SMC5<P7E8> PMID:27288507
- SMC6 (Structural maintenance of chromosomes 6): SMC6<Δ35> PMID:27288507
- spir (spire): spir<1> PMID:15979065
- spn-A (spindle A): spn-A<093A> (germline clone) PMID:14592983; spn-A<3> PMID:9362456; spn-A<1> (adult stage) PMID:27494704; 3 more
- spn-B (spindle B): spn-B<unspecified> PMID:9732269; spn-B<2> PMID:10559962; spn-B<BU> PMID:22328499; 3 more
- spn-D (spindle D): spn-D<2> PMID:9362456; spn-D<unspecified> PMID:9732269
- spn-E (spindle E): spn-E<1> PMID:9362456; spn-E<unspecified> PMID:9732269
- squ (squash): squ<unspecified> PMID:9732269; squ<unspecified> PMID:17543859
- Src64B (Src oncogene at 64B): Src64B<Δ17> PMID:15979065
- SRPK (SR Protein Kinase): SRPK<129-09> (germline clone) PMID:22854045
- sub (subito): sub<1794> PMID:11973304
- Sxl (Sex lethal): Sxl<f4> PMID:10572053
- Syx13 (Syntaxin 13): Syx13<ff16> PMID:11732848
- tefu (telomere fusion): tefu<atm-8> (heat sensitive) PMID:22024169
- vas (vasa): vas<unspecified> PMID:9732269; vas<7> PMID:9521910; vas<unspecified> PMID:10559962
- vls (valois): vls<1> PMID:15800004
- zuc (zucchini): zuc<unspecified> PMID:9732269; zuc<unspecified> PMID:17543859
